GOBP_POSITIVE_REGULATION_OF_ACTIN_FILAMENT_BASED_MOVEMENT
Mus musculus, MSigDB 2026.2.Mm, GO biological process

positive regulation of actin filament-based movement

Exact source: GO:1903116

Members (8):
- Cacna1h (calcium channel, voltage-dependent, T type, alpha 1H subunit)
- Atp2a1 (ATPase, Ca++ transporting, cardiac muscle, fast twitch 1)
- Mrtfa (myocardin related transcription factor A)
- Ptger3 (prostaglandin E receptor 3 (subtype EP3))
- Zeb2 (zinc finger E-box binding homeobox 2)
- Adrb2 (adrenergic receptor, beta 2)
- Acta2 (actin alpha 2, smooth muscle, aorta)
- Strit1 (small transmembrane regulator of ion transport 1)
